Organism: Mus musculus
Source: UniBind robust binding sites (part 2 of 6)
Method: ChIP-seq peaks with a well-placed motif match, within 1000 bases of a transcription start site; from most of the collection's experiments

Genes with a site, most supported first, continued:
ENSMUSG00000083502, Fam199x, Rnf128, Rbm41, Vcf2, Fam120c, A230072E10Rik, Gm15161, Usp51, Sat1, Sms, Pdha1, Rbbp7, Txlng, Xkr4, ENSMUSG00000098104, Mrpl15, Tcea1, Atp6v1h, ENSMUSG00000097797, Rrs1, Mybl1, Vcpip1, Snhg6, Tcf24,
ENSMUSG00000104025, Cops5, Cspp1, Arfgef1, A830018L16Rik, Slco5a1, Ncoa2, Tram1, Lactb2, Eya1, ENSMUSG00000054493, Terf1, Rpl7, Ube2w, Gm38342, Eloc, D030040B21Rik, Tmem70, Mcm3, Paqr8, 6720483E21Rik, Efhc1, Tram2, Gm28287, Tmem14a,
Ogfrl1, B3gat2, Sdhaf4, ENSMUSG00000102495, Fam135a, Gm37580, Lmbrd1, Phf3, Ptp4a1, Rab23, Zfp451, Dst, Bend6, Imp4, Vma22, Ptpn18, Arhgef4, Smim39, Fam168b, Hs6st1, Uggt1, Arid5a, Cnnm3, Ankrd39, Sema4c,
Fam178b, Actr1b, Tmem131, Mgat4a, Tsga10, Gm26805, Lipt1, Mrpl30, Mitd1, Eif5b, Txndc9, Rev1, Gm16152, Rpl31, Tbc1d8, Rnf149, ENSMUSG00000097063, ENSMUSG00000041878, AI597479, Nck2, Uxs1, Tpp2, Tex30, Poglut2, Bivm,
Ercc5, Wdr75, Slc40a1, Slc39a10, Tmeff2, Nabp1, Gm28323, Gm31812, Stat1, Gls, Nemp2, Hibch, Ormdl1, Pms1, Gm28778, Osgepl1, Asnsd1, Gm28551, Asdurf, Dnah7a, Stk17b, Hecw2, Gtf3c3, Ankrd44, Sf3b1,
Mob4, Mars2, Boll, Kctd18, Sgo2a, Bzw1, Clk1, Ppil3, Nif3l1, Orc2, Gm15834, Ndufb3, Hycc2, Stradb, Trak2, Als2, Fzd7, Sumo1, Nop58, Bmpr2, Fam117b, Ica1l, Nbeal1, Cyp20a1, Raph1,
Nrp2, Zdbf2, ENSMUSG00000087561, ENSMUSG00000092705, Klf7, Creb1, Mettl21a, Gm28982, Ccnyl1, 2810408I11Rik, Fzd5, Plekhm3, Crygc, Pikfyve, ENSMUSG00000101387, Atic, Fn1, Apol7d, Mreg, ENSMUSG00000093956, Smarcal1, ENSMUSG00000110712, Rpl37a, Tns1, Rufy4,
Arpc2, Tmbim1, Zfp142, Bcs1l, Rnf25, Stk36, Ttll4, Wnt6, Cryba2, Zfand2b, Ankzf1, Atg9a, Glb1l, Stk16, Tuba4a, Dnajb2, Ptprn, Gm15179, Gmppa, Chpf, Tmem198, Obsl1, Gm28387, Pax3, Sgpp2,
Gm37886, Mrpl44, Serpine2, Cul3, Irs1, Mff, ENSMUSG00000097564, Agfg1, ENSMUSG00000093782, Ccl20, Pid1, Dner, Mir5126, Slc16a14, Cab39, Armc9, Nucleolin, ENSMUSG00000073627, Ptma, Pde6d, Cops7b, Nppc, Dis3l2, Ecel1, Eif4e2,
Gigyf2, Atg16l1, Dgkd, Gm19582, Usp40, Dnajb3, Sh3bp4, Agap1, Ackr3, Cops8, Scly, Ilkap, Per2, Ift54, Hdac4, Ndufa10, Cops9, Otos, Sned1, Pask, Ppp1r7, Hdlbp, Septin2, Sept2, Farp2,
Bok, Thap4, Atg4b, Dtymk, Fam174a, Macir, Gin1, Ppip5k2, Pam, Relch, Pign, Zcchc2, Gm7160, Bcl2, Kdsr, Dsel, Tsn, Nifk, Rnu4atac, ENSMUSG00000107722, Gm28882, Gli2, Ralb, Gm27184, Tmem185b,
Ptpn4, Tmem177, Cfap221, Tmem37, Dbi, 3110009E18Rik, Ddx18, Actr3, Slc35f5, Lypd1, Mgat5, Rab3gap1, R3hdm1, Ubxn4, Mcm6, Dars1, Yod1, Mapkapk2, Slc41a1, Nucks1, Elk4, Tmcc2, Dstyk, Rbbp5, 6030442K20Rik,
Mdm4, Gm29257, Pik3c2b, Ppp1r15b, Gm26616, Atp2b4, Btg2, Tmem183a, Cyb5r1, Adipor1, Klhl12, Gm37935, Rabif, Kdm5b, ENSMUSG00000097988, Arl8a, Gm26642, Timm17a, Ipo9, Csrp1, Lad1, Inava, Camsap2, Ddx59, 9230116N13Rik,
Zfp281, Platr23, Nek7, Lhx9, 2310009B15Rik, Zbtb41, Aspm, Cdc73, Glrx2, Uchl5, Ro60, Gm29170, Rgs2, Gm38187, Ptgs2, Ptgs2os, Hmcn1, Swt1, Trmt1l, Rnf2, 1700025G04Rik, Tsen15, Rgl1, Arpc5, Smg7,
Dhx9, Rgs16, A830008E24Rik, Ier5, Stx6, Xpr1, Acbd6, Lhx4, Qsox1, Cep350, ENSMUSG00000102833, Tor1aip1, Tor1aip2, Tdrd5, ENSMUSG00000103705, Axdnd1, Soat1, Abl2, Fam20b, Ralgps2, ENSMUSG00000101905, ENSMUSG00000049881, Rasal2, Brinp2, Cop1,
Mrps14, Cacybp, 4933417C20Rik, Rabgap1l, Rc3h1, Zbtb37, Gas5, Gm26224, Gm22357, Gm22489, Cenpl, Dars2, Klhl20, Prdx6, Suco, Pigc, Gm38304, Mettl13, Vamp4, Prrc2c, Gorab, Scyl3, Mettl18, Firrm, Slc19a2,
Atp1b1, Sft2d2, Tiprl, Gm16565, Pou2f1, Gm26665, Tada1, Uck2, ENSMUSG00000102909, Tmco1, Aldh9a1, Mgst3, Nuf2, Hsd17b7, 3110045C21Rik, Uhmk1, 4930500M09Rik, Atf6, ENSMUSG00000053925, Dusp12, Gm26620, ENSMUSG00000099119, Mpz, Sdhc, Ndufs2,
B4galt3, Usp21, Ufc1, Pfdn2, Nit1, Klhdc9, Usf1, F11r, Alyref2, ENSMUSG00000094668, ENSMUSG00000091993, Gm37450, Vangl2, Ncstn, Copa, Dcaf8, Igsf9, ENSMUSG00000104351, Dusp23, Fh1, Opn3, Chml, Exo1, Sdccag8, Cep170,
Akt3, Adss2, Desi2, Drc8, Smyd3, Tfb2m, Cnst, Sccpdh, Ahctf1, ENSMUSG00000073486, Cdc42bpa, Coq8a, Psen2, Gm31728, Lin9, Acbd3, Gm38293, H3f3a, H3f3aos, Sde2, Pycr2, Ephx1, Nvl, Cnih3, Lbr,
Gm5533, Srp9, Degs1, Fbxo28, Trp53bp2, ENSMUSG00000073482, ENSMUSG00000102234, Disp1, Taf1a, Mtarc2, C130074G19Rik, Rab3gap2, Gm34882, Iars2, Gm37785, Eprs1, ENSMUSG00000097261, Lyplal1, Tgfb2, Gm29491, Kctd3, Cenpf, Ptpn14, Smyd2, Prox1,
Prox1os, Rps6kc1, Angel2, Flvcr1, Tatdn3, Nsl1, Atf3, D730003I15Rik, Nenf, Pacc1, Ppp2r5a, Ints7, Dtl, Lpgat1, Slc30a1, 1700034H15Rik, Traf5, Gm26879, Kcnh1, Sertad4, Gm15867, Syt14, Utp25, Irf6, A130010J15Rik,
Plxna2, Cd34, A330023F24Rik, Gm16897, Cr1l, Cr2, ENSMUSG00000099208, Ppp1r14c, Mthfd1l, Zbtb2, Fbxo5, Cnksr3, Lrp11, Pcmt1, Nup43, Ginm1, B430219N15Rik, Ppil4, Tab2, Ust, Sash1, Stxbp5, ENSMUSG00000112146, Shprh, Fbxo30,
ENSMUSG00000097007, Epm2a, Ltv1, Fuca2, Adat2, Pex3, Aig1, Hivep2, ENSMUSG00000111888, Cited2, Reps1, Ccdc28a, ENSMUSG00000096977, Hebp2, Perp, Ifngr1, Pex7, Map3k5, Map7, Bclaf1, ENSMUSG00000069713, Mtfr2, Ahi1, Gm26577, Myb,
Hbs1l, Gm26581, Eya4, Rps12, Gm23130, Stx7, Enpp1, Arg1, ENSMUSG00000112758, Gm9767, Tmem200a, Ptprk, Mtcl3, ENSMUSG00000056316, Cenpw, Trmt11, Hint3, Hey2, Hddc2, Tpd52l1, Gm15939, Zup1, Rwdd1, Gm48045, Dse,
Hs3st5, Hdac2, Lama4, Fyn, Rev3l, Traf3ip2os1, Slc60a2b, ENSMUSG00000097890, Mfsd4b3-ps, Slc16a10, Rpf2, Amd1, Cdk19, ENSMUSG00000038491, Wasf1, Cdc40, Fig4, Zbtb24, Smpd2, Ppil6, BC048559, Cep57l1, Sesn1, Armc2, 1700016J18Rik,
Snx3, Ostm1, Sec63, Pdss2, ENSMUSG00000094955, Bend3, Crybg1, ENSMUSG00000075162, Atg5, Prdm1, Prep, Popdc3, Gm15934, Popdc1, Hace1, Ascc3, Rfx6, Gopc, Gm47580, Nus1, Cep85l, Gm47641, Asf1a, Mcm9, Man1a,
Gm16998, Tbc1d32, Gja1, Hsf2, 4930467K11Rik, Serinc1, LOC100504180, Gcc2, Ranbp2, Ccdc138, ENSMUSG00000055958, Septin10, Sowahc, Mcu, ENSMUSG00000071280, Micu1, Dnajb12, Ddit4, Anapc16, Ascc1, Chst3, Vsir, Cdh23, Nodal, Eif4ebp2,
Ppa1, Tysnd1, Fam241b, Tspan15, Hk1, Hk1os, Vps26a, Kifbp, ENSMUSG00000105203, Ddx21, Gm47257, Ddx50, Ccar1, Slc25a16, Rufy2, Hnrnph3, Atoh7, Herc4, ENSMUSG00000045391, Sirt1, Ctnna3, Jmjd1c, Rtkn2, Cdk1, Ank3,
Slc16a9, Ube2d1, Zwint, Specc1l, Snrpd3, Gucd1, Susd2, Derl3, Smarcb1, Chchd10, Zfp280b, Slc5a4a, Prmt2, LOC139637955, Pcnt, Mcm3ap, Ybey, Lss, Pcbp3, Gm35721, Slc19a1, Col18a1, Pofut2, Gm10941, Adarb1,
Slx9, Sumo3, Gm49325, Ube2g2, Cfap410, Pfkl, Gatd3a, Pwp2, Cstb, Pdxk, Mier2, Tpgs1, Cdc34, Polrmt, Palm, Gm48495, Ptbp1, E130317F20Rik, Med16, ENSMUSG00000095023, Wdr18, ENSMUSG00000095615, Polr2e, Cirbp, Pwwp3a,
Dazap1, Pcsk4, Reep6, Tcf3, Rexo1, Klf16, Abhd17a, Gm29093, Adat3, Scamp4, Csnk1g2, Btbd2, Mknk2, Mob3a, Izumo4, Dot1l, Sf3a2, Plekhj1, Oaz1, Sppl2b, Lsm7, Lmnb2, Gadd45b, Sgta, Thop1,
Map2k2, Pias4, Apba3, Mrpl54, Pip5k1c, Cactin, Tektip1, Fzr1, Dohh, Nfic, Celf5, Tle6, BC025920, Ankrd24, Zfp873, BC024063, ENSMUSG00000112110, Zfp938, Gm4924, Hcfc2, Nfyb, 1700028I16Rik, Txnrd1, Gm38560, Nopchap1,
Washc4, Appl2, Nuak1, Gm47962, Ckap4, Polr3b, ENSMUSG00000097309, Ric8b, Cry1, Abtb3, Prdm4, Rtcb, Timp3, Syn3, Hsp90b1, Ttc41, ENSMUSG00000092686, ENSMUSG00000054027, Gm16271, Nup37, Parpbp, Washc3, Gnptab, Chpt1, Arl1,
Gm4925, Utp20, Gas2l3, Scyl2, 1500026H17Rik, Actr6, Bltp3b, Anks1b, Ikbip, Apaf1, Tmpo, Nedd1, Cfap54, Cdk17, Lta4h, Amdhd1, Ccdc38, Ntn4, Usp44, Metap2, Fgd6, Vezt, Gm49628, Ndufa12, Gm4792,
Gm16155, Tmcc3, Cep83, Cep83os, Cradd, Socs2, Ube2n, Nudt4, Eea1, Btg1, Dusp6, Kitl, Cep290, Tmtc3, Rlig1, Gm15663, Ccdc59, Mettl25, Pawr, Csrp2, Zdhhc17, Osbpl8, Bbs10, Nap1l1, Phlda1,
Atxn7l3b, ENSMUSG00000097185, Tph2, Tbc1d15, Rab21, ENSMUSG00000112301, Thap2, Zfc3h1, Ptprb, Kcnmb4, Kcnmb4os2, Rab3ip, ENSMUSG00000112627, Cct2, Frs2, Cpsf6, Cpm, Mdm2, Slc35e3, Nup107, Rap1b, 4933411E08Rik, Saxo6, Cand1, Helb,
Llph, Lemd3, Wif1, Gns, Rassf3, Tbk1, Xpot, Kics2, Srgap1, Ppm1h, Mir8104, Mirlet7i, ENSMUSG00000112237, Mon2, Usp15, ENSMUSG00000099088, Gm4129, Ctdsp2, Tsfm, Mettl1, Eef1akmt3, Cdk4, Pip4k2c, Dctn2, Mbd6,
ENSMUSG00000092593, Ddit3, ENSMUSG00000092384, LOC139637967, Mars1, ENSMUSG00000040195, ENSMUSG00000087163, Prim1, Ptges3, Atp5f1b, Snord59a, ENSMUSG00000111947, Baz2a, Gls2, Spryd4, Timeless, Stat2, Cnpy2, Cs, Ankrd52, ENSMUSG00000088393, Rnf41, Smarcc2, Mir8105, Esyt1,
Rpl41, Rps26, Ikzf4, Suox, Rab5b, Dnajc14, Ormdl2, Sarnp, Cd63, Bloc1s1, Itga7, Gm18755, Sfi1, Eif4enif1, Drg1, Patz1, Limk2, Smtn, ENSMUSG00000084310, Morc2a, Tug1, 4921536K21Rik, Dusp18, Slc35e4, Sec14l4,
Sf3a1, Ccdc157, Tbc1d10a, Castor1, Lif, Hormad2, Mtmr3, Ascc2, Uqcr10, Thoc5, Nefh, Ewsr1, Rhbdd3, Znrf3, Xbp1, Ccdc117, Mrps24, Dbnl, Polm, Pold2, Ykt6, Nudcd3, A730071L15Rik, Tmed4, Ppia,
H2az2, ENSMUSG00000086839, Purb, Snora9, Snhg15, Gm24000, Tbrg4, Igfbp3, Tns3, Hus1, Upp1, Zpbp, Ikzf1, Cobl, Sec61g, Fbxo48, Eldr, Ppp3r1, Pno1, Dnaaf10, C1d, Etaa1, ENSMUSG00000086468, ENSMUSG00000104244, Actr2,
Rab1a, Cep68, Slc1a4, Gm12034, Sertad2, Aftph, Lgalsl, Gm12037, Peli1, Ugp2, Gm12043, Ehbp1, Tmem17, Gm12052, B3gnt2, ENSMUSG00000092626, Zrsr1, Commd1, Commd1b, Cct4, Fam161a, ENSMUSG00000085665, Usp34, Ahsa2, 1700030C12Rik,
Gm47279, Sanbr, Pus10, Pex13, Rel, Papolg, ENSMUSG00000084769, Bcl11a, ENSMUSG00000032985, Vrk2, ENSMUSG00000068314, Ccdc85a, Pnpt1, Ppp4r3b, ENSMUSG00000086725, Ccdc88a, Prorsd1, ENSMUSG00000085165, Mtif2, Rps27a, Clhc1, Rtn4, Eml6, Sptbn1, ENSMUSG00000087474,
Psme4, Asb3, Gpr75, Erlec1, Chac2, Stc2, Bod1, 4930524B15Rik, Snrnp25, Rhbdf1, Mpg, Nprl3, Sh3pxd2b, Ubtd2, Stk10, Fbxw11, Npm1, Rars1, Wwc1, Tenm2, Mat2b, Ccng1, Gm12148, Slu7, Pwwp2a,
Ttc1, Adra1b, Il12b, Rnf145, Clint1, Thg1l, Sox30, Cyfip2, Med7, Rack1, Gm25296, Zfp62, Mgat1, Mapk9, Rnf130, Tbc1d9b, Sqstm1, Mgat4b, Mir6919, Gm26542, Maml1, Hnrnph1, Zfp354c, Zfp879, Zfp354b,
Zfp354a, Phykpl, Sar1b, Xtbd1, Ube2b, Gm12204, Cdkl3, Ppp2ca, ENSMUSG00000093006, Skp1, 9530068E07Rik, Hspa4, Zcchc10, Aff4, Uqcrq, Sowaha, ENSMUSG00000054450, Kif3a, A430108G06Rik, Rad50, Carinh, Slc22a5, Slc22a21, P4ha2, Rapgef6,
Cdc42se2, Lyrm7, Tnip1, Gm2a, Slc36a1, G3bp1, Galnt10, Sap30l, 2010001A14Rik, Zfp692, Zfp672, ENSMUSG00000087347, Gm12258, 2810021J22Rik, Zfp39, ENSMUSG00000086063, Rnf187, H3f4, Trim11, 2310058D17Rik, Iba57, Guk1, Mrpl55, 2610507I01Rik, 2310033P09Rik,
ENSMUSG00000072898, Snap47, Jmjd4, Zkscan17, 4933439C10Rik, Mprip, Flcn, ENSMUSG00000087249, Cops3, Med9, Med9os, Rasd1, Pemt, 4930412M03Rik, Srebf1, Gid4, Atpaf2, Llgl1, Mief2, Top3a, Smcr8, Dhrs7b, Map2k3, Map2k3os, Usp22,
B9d1, ENSMUSG00000060808, Epn2, Prpsap2, Ulk2, Akap10, Specc1, Adora2b, Zswim7, Ttc19, Pigl, Cenpv, Trpv2, Snord49b, Snord49a, Lrrc75a, Mmgt2, Zfp287, Zfp286, Tvp23b, ENSMUSG00000086677, ENSMUSG00000085113, Cox10, ENSMUSG00000087497, Hs3st3a1,
Elac2, Myocd, Map2k4, Shisa6, Tmem220, Adprm, Sco1, Myh10, Ndel1, Rpl26, Slc25a35, Rangrf, Pfas, Ctc1, Aurkb, Cntrob, Trappc1, Cyb5d1, Naa38, Wrap53, Trp53, Atp1b2, Fxr2, Sox15, Mpdu1,
Mir1934, Senp3, Polr2a, Nlgn2, Tmem256, Plscr3, Tnk1, Kctd11, Ctdnep1, Elp5, ENSMUSG00000105100, Pfn1, Zfp3, Pimreg, Txndc17, 4933427D14Rik, Gm57849, Med31, 4930563E22Rik, Slc13a5, ENSMUSG00000086951, Mybbp1a, Ankfy1, Tax1bp3, Cluh,
Pafah1b1, Mettl16, Mnt, Sgsm2, Srr, Smg6, Ovca2, Dph1, ENSMUSG00000106179, Serpinf1, Wdr81, Prpf8, Rilp, Inpp5k, Myo1c, Ywhae, Vps53, Dbil5, Gemin4, Glod4, Mrm3, Nxn, Timm22, Cpd, Blmh,
Nsrp1, Mir423, Ssh2, Taok1, Nufip2, Dhrs13, Dhrs13os, Flot2, Eral1, Fam222b, Traf4, Tlcd1, Mir7653, Rpl23a, ENSMUSG00000065676, Rab34, Supt6, Sdf2, Bltp2, Aldoc, Unc119, Slc46a1, Poldip2, Vma12, Ift20,
Tnfaip1, Tmem97, Nlk, Ccnq, Lyrm9, Ksr1, Wsb1, Nf1, Utp6, Suz12, Atad5, Rnf135, 5730455P16Rik, Zfp207, Psmd11, Gm38577, Lig3, Gm11423, Rffl, Rad51d, Pex12, Ap2b1, Taf15, Heatr6, Ddx52,
Synrg, Dusp14, Aatf, Mrm1, Dhrs11, 4930502E09Rik, Ggnbp2, Myo19, Pigw, Usp32, Chct1, Appbp2, Appbp2os, Bcas3, Ints2, Med13, Rnft1, Tubd1, Rps6kb1, Vmp1, Ptrh2, Dhx40, Rad51c, Tex14, Pctp,
Mmd, Cox11, Stxbp4, Tom1l1, Ca10, Utp18, Nme2, Nme1, Nme1-nme2, Spag9, Tob1, Luc7l3, Spata20, Mrpl27, Eme1, Xylt2, Gm11542, Col1a1, Itga3, Kat7, Gm11520, Fam117a, Gm11521, Slc35b1, Gm29477,
Spop, Zfp652, Zfp652os, Phospho1, Snf8, Calcoco2, Ttll6, Gm11535, ENSMUSG00000078706, Hoxb9, Hoxb3os, Skap1, ENSMUSG00000075586, Snx11, Cdk5rap3, D030028A08Rik, Pnpo, Sp2, Sp6, Mrpl10, Lrrc46, Kpnb1, Npepps, Gm11592, Arhgap23,
Epop, Cisd3, Pcgf2, Psmb3, Pip4k2b, Mir8102, Cwc25, Snora21, Rpl23, Fbxo47, Gm11630, Rpl19, Fbxl20, Med1, Ppp1r1b, Stard3, 1700003D09Rik, Pgap3, Erbb2, Mien1, Gm12352, Zpbp2, Ormdl3, Psmd3, ENSMUSG00000085955,
Thra, Nr1d1, Msl1, Gm12359, Casc3, Wipf2, Cdc6, Top2a, Smarce1, Krt10, Krt13, Eif1, Jup, Nt5c3b, Klhl10, Klhl11, Odad4, Cnp, Dnajc7, Nkiras2, Kat2a, Stat3, Cavin1, Atp6v0a1, Naglu,
Coasy, Mlx, Psmc3ip, Retreg3, Tubg1, Vps25, Coa3, Cntd1, Becn1, Psme3, ENSMUSG00000076227, ENSMUSG00000082478, Aarsd1, Rundc1, Gm27029, Ptges3l, Rpl27, ENSMUSG00000064702, ENSMUSG00000065944, Arl4d, Etv4, Mpp2, Lsm12, Hdac5, Mir8101,
Tmub2, Ubtf, Rundc3a, Gpatch8, Fzd2, Meioc, Ccdc43, Kif18b, C1ql1, Dcakd, Plcd3, Acbd4, Hexim1, Hexim2, Plekhm1, Gosr2, C130046K22Rik, Nsf, Arf2, Cdc27, Myl4, Mettl2, ENSMUSG00000099681, Mrc2, LOC115487808,
Tanc2, Cyb561, Gm9910, Dcaf7, Taco1, ENSMUSG00000085255, Map3k3, Strada, Ddx42, Ccdc47, Ftsj3, Psmc5, Ern1, Snord104, Gm22711, ENSMUSG00000105884, Tex2, Polg2, Smurf2, ENSMUSG00000099125, Kpna2, Bptf, Psmd12, Gm11649, Gm11656,
Cep112, Rgs9, Amz2, Arsg, Slc16a6, Wipi1, Prkar1a, Fam20a, Abca5, Kcnj16, Kcnj2, Sox9, ENSMUSG00000087259, Cog1, Cdc42ep4, Rpl38, Btbd17, Gprc5c, Rab37, Nherf1, Nat9, Slc38a12, Fdxr, Ush1g, Hid1,
Cdr2l, Mrpl58, Kctd2, Atp5pd, Mir3968, Nt5c, Jpt1, Nup85, Gga3, Mrps7, Mif4gd, Grb2, Tmem94, Tsen54, Caskin2, Llgl2, H3f3b, Wbp2, Mrpl38, Fbf1, Srp68, Exoc7, Prpsap1, Rhbdf2, Snhg16,
Snord1c, Mfsd11, Srsf2, Mgat5b, Sec14l1, Septin9, Tnrc6c, Afmid, Tk1, Birc5, ENSMUSG00000085434, Tha1, Socs3, Pgs1, Usp36, Timp2, Cant1, Engase, Cbx2, Cbx8, Ccdc40, Tbc1d16, Eif4a3, Endov, A930037H05Rik,
Rptor, Chmp6, Baiap2, Gm11767, Aatk, Tepsin, Ndufaf8, Slc38a10, ENSMUSG00000085636, 0610009L18Rik, Actg1, Faap100, Nploc4, Oxld1, Ccdc137, Mrpl12, Gcgr, Mcrip1, P4hb, Arhgdia, ENSMUSG00000102881, Alyref, Anapc11, Pcyt2, Sirt7,
Mir6936, Mafg, Pycr1, Cenpx, Lrrc45, Rac3, Ccdc57, Slc16a3, Csnk1d, Tex19.1, Hexd, Narf, Wdr45b, Rab40b, Mir7236, Tbcd, Qtgal, Metrnl, Asxl2, 1110002L01Rik, Cenpo, Ptrhd1, Itsn2, Gm3625, Sf3b6,
Ubxn2a, Atad2b, Klhl29, Ldah, ENSMUSG00000112694, Hs1bp3, Rhob, Pum2, Sdc1, ENSMUSG00000096940, Laptm4a, Wdr35, Ttc32, Rdh14, Smc6, Gen1, Rad51ap2, Mycn, Ddx1, Nbas, ENSMUSG00000113930, E2f6, Gm36495, Rock2, Nol10,
ENSMUSG00000114024, Odc1, Gm49330, Gm48525, ENSMUSG00000113570, ENSMUSG00000093908, Gm49697, Gm49929, ENSMUSG00000069755, 3110053B16Rik, Cpsf3, ENSMUSG00000062352, Iah1, Adam17, Gm49586, Ywhaq, Gm4419, Gm19196, Gm49386, Grhl1, Klf11, Rrm2, Mboat2, 2900060N12Rik, Id2,
Rnf144a, Mir6538, Sox11, Rps7, Rnaseh1, Eipr1, Tmem18, Sh3yl1, Acp1, Fam110c, Lamb1, Dld, Cbll1, Bcap29, Dus4l, Cog5, Hbp1, Prkar2b, Ccdc71l, Nampt, Sypl1, 4933406C10Rik, Atxn7l1, F730043M19Rik, Polr1f,
Snx13, Ahr, Gm48236, Tspan13, Bzw2, Ankmy2, Crppa, ENSMUSG00000091007, Etv1, Arl4a, Arl4aos, Dock4, Zfp277, Immp2l, Dnajb9, Mir5627, Pnpla8, Gm47096, Stxbp6, Nova1, Scfd1, Strn3, Ap4s1, Heatr5a, Arhgap5,
ENSMUSG00000064663, Eapp, ENSMUSG00000096214, ENSMUSG00000095590, Snx6, Baz1a, Gm20403, Psma6, Insm2, Ralgapa1, ENSMUSG00000046747, ENSMUSG00000092949, Brms1l, Nkx2-1, Nkx2-9, Pax9, Mipol1, Prps1l3, Sec23a, Gemin2, Trappc6b, Pnn, Mia2, Fbxo33, Klhl28,
Togaram1, Prpf39, Fkbp3, Fancm, Gm47870, Mis18bp1, Rps29, ENSMUSG00000099021, ENSMUSG00000105788, ENSMUSG00000106279, Mgat2, Rpl36al, 9330151L19Rik, Gm49383, Pole2, Gm47545, Klhdc1, Klhdc2, Nemf, ENSMUSG00000099250, ENSMUSG00000105145, ENSMUSG00000105398, Arf6, ENSMUSG00000052673, Vcpkmt,
L2hgdh, Dmac2l, Atl1, Map4k5, Sav1, Nin, Pygl, F730035M05Rik, Trim9, ENSMUSG00000112945, Tmx1, Frmd6, ENSMUSG00000113900, Actr10, Psma3, Arid4a, 3110056K07Rik, Timm9, 2700049A03Rik, Dact1, ENSMUSG00000114028, Gpr135, Jkamp, L3hypdh, Rtn1,
Ppm1a, 4930447C04Rik, Mnat1, Trmt5, Slc38a6, Gm33929, Cdc50b, Prkch, Hif1a, ENSMUSG00000087700, Sertad4b-ps, Ppp2r5e, Wdr89, Sgpp1, Esr2, Mthfd1, Gm47525, Akap5, Zbtb1, Zbtb25, Plekhg3, Mir5135, ENSMUSG00000088356, Sptb, Rab15,
Max, Fut8, ENSMUSG00000112150, Gphn, Gm48226, Pals1, Atp6v1d, Eif2s1, Tmem229b, Plekhh1, Arg2, Vti1b, Zfyve26, Rad51b, 9430078K24Rik, Zfp36l1, ENSMUSG00000097729, Actn1, Dcaf5, Erh, Slc39a9, Gm26796, Srsf5, ENSMUSG00000112880, Cox16,
S2bpcox16, Synj2bp, Gm17191, ENSMUSG00000091947, Med6, Ttc9, Map3k9, ENSMUSG00000113303, Sipa1l1, Gm48242, Rgs6, Zfyve1, Psen1, Numb, Riox1, Gm26571, Mideas, Zfp410, Gm47484, Fam161b, Coq6, Rnf113a2, Aldh6a1, Lin52, Abcd4,
Isca2, Npc2, Fcf1, Arel1, Ylpm1, Dlst, Eif2b2, Mlh3, Acyp1, Zc2hc1c, Nek9, Fos, ENSMUSG00000113249, Ttll5, Erg28, Tgfb3, Gm48008, Gpatch2l, Angel1, ENSMUSG00000088403, Irf2bpl, Cipc, Ahsa1, Vipas39, ENSMUSG00000106561,
Sptlc2, Slirp, ENSMUSG00000079036, Snw1, Tshr, Cep128, Gtf2a1, Sel1l, Flrt2, Galc, Gm47439, Ptpn21, Zc3h14, Ttc8, Foxn3, 1700064M15Rik, Efcab11, Tdp1, Nrde2, Gm10433, Gm48296, Rps6ka5, Ccdc88c, Ppp4r3a, D130020L05Rik,
Atxn3, Lgmn, Golga5, Itpk1, Lyset, Moap1, Ubr7, Gon7, Gm28051, Prima1, Otub2, Ddx24, Ppp4r4, Dicer1, Glrx5, ENSMUSG00000113722, Atg2b, Gskip, Ak7, Papola, Vrk1, 1700121N20Rik, Ccnk, Setd3, Evl,
Gm16596, Yy1, Gm34220, ENSMUSG00000113361, Dync1h1, Gm35558, Hsp90aa1, Wdr20, Zfp839, Rcor1, Cdc42bpb, Eif5, Mark3, 2810029C07Rik, Ckb, Coa8, Bag5, Gm15996, Klc1, Zfyve21, Xrcc3, Ppp1r13b, Kif26a, Inf2, Siva1,
ENSMUSG00000103898, Clba1, Cdca4, Btbd6, Brf1, 9230104M06Rik, Pacs2, Gm43310, Zfp386, Ncapg2, D430020J02Rik, Cdca7l, Sp4, 2810429I04Rik, Tasor2, Net1, Gm35413, Klf6, Pitrm1, Wdr37, Gm48374, Idi1, Gm48574, Larp4b, Dip2c,
Zmynd11, Mtr, Actn2, Heatr1, Lgals8, Ero1b, Ggps1, Arid4b, AW209491, Mplkip, Sugct, Rala, ENSMUSG00000113528, Yae1d1, Gm48778, Vps41, Amph, Stard3nl, Gm42683, Epdr1, Trim27, Zkscan3, Zscan26, Nkapl, ENSMUSG00000082396,
Zkscan8, H2ac13, H2bc13, ENSMUSG00000105014, H3c10, H2ac14-ps, ENSMUSG00000105238, H2bc14, H4c12, H2ac15, H2bc15, ENSMUSG00000105580, H1f5, H2bc22, H2ac22, ENSMUSG00000106281, H4c18, ENSMUSG00000106440, Zfp184, Gm11280, Prss16, ENSMUSG00000104608, H4c9, H2bc11, H2ac11,
ENSMUSG00000105433, Abt1, ENSMUSG00000113440, H4c8, Gm11335, H3c8, H3c7, H2bc9, H4c6, H3c6, H2bc8, H2ac8, ENSMUSG00000104771, H2ac7, ENSMUSG00000105924, H3c4, H4c4, H1f4, H2bc4, H2ac6, ENSMUSG00000104997, H4c3, H3c3, H2bc3, H2ac5-ps,
ENSMUSG00000106595, ENSMUSG00000106203, H3c2, H4c2, ENSMUSG00000075029, H4c1, H1f1, H2bc1, H2ac1, ENSMUSG00000105874, Carmil1, ENSMUSG00000085603, BC005537, Mboat1, Agtr1a, Uqcrfs1, Dusp22, Exoc2, ENSMUSG00000056257, ENSMUSG00000087276, Foxf2, 1700018A04Rik, Wrnip1, Serpinb6a, 1110046J04Rik,
Ripk1, Bphl, Tubb2a, Tubb2b, Psmg4, Pxdc1, Gm15908, Prpf4b, ENSMUSG00000113170, Eci2, Gm48703, Rpp40, Gm48746, Fars2, Lyrm4, ENSMUSG00000114708, Gm46411, Rreb1, Riok1, Cage1, Snrnp48, Bmp6, Txndc5, Eef1e1, Slc35b3,
ENSMUSG00000096932, ENSMUSG00000114300, Gm47061, Tfap2a, ENSMUSG00000114662, Pak1ip1, A730081D07Rik, Smim13, Nedd9, Gm26877, Tmem170b, Edn1, Tbc1d7, Nol7, Ranbp9, Jarid2, Mylip, Fam8a1, Nup153, Kif13a, Tpmt, Kdm1b, Dek, ENSMUSG00000114681, 4930471G24Rik,
Id4, Zfp169, ENSMUSG00000053181, ENSMUSG00000097375, Ptpdc1, Wnk2, Ninj1, Bicd2, Ippk, Cenpp, Nol8, Fbxw17, Spin1, ENSMUSG00000091383, ENSMUSG00000106200, Gm32834, Secisbp2, Gadd45g, Diras2, Nfil3, Ror2, Sptlc1, Msx2, Drd1, Arl10,
Higd2a, Nop16, Faf2, Sncb, Tspan17, Unc5a, Zfp346, Fgfr4, Nsd1, Rab24, Mxd3, Grk6, Prr7, Pdlim7, Ddx41, ENSMUSG00000114633, Fam193b, B4galt7, Caml, Ddx46, B230219D22Rik, Txndc15, Pcbd2, Pitx1, Neurog1,
Cxcl14, Fbxl21, ENSMUSG00000098328, Spock1, Ubqln1, Gkap1, Kif27, Qng1, Hnrnpk, Rmi1, Tut7, ENSMUSG00000114354, Gm35333, ENSMUSG00000076246, Zfp935, Platr25, ENSMUSG00000096098, Fancc, ENSMUSG00000113459, Ercc6l2, Zfp367, Gm47513, Ctsl, Cdk20, ENSMUSG00000113696,
Cntnap3, Slc71a2, Gm10775, Zfp369, Zfp998, Ptdss1, Mterf3, Zfp58, Zfp738, Zfp85, Zfp493, Zfp273, Fastkd3, Mtrr, Tent4a, Srd5a1, Nsun2, Ube2ql1, Med10, Ice1, Irx2, ENSMUSG00000093587, Lpcat1, Clptm1l, Tert,
Trip13, Brd9, Cep72, Exoc3, Pdcd6, Gm46430, Cast, Ell2, ENSMUSG00000114125, Rhobtb3, Rfesd, Slf1, 2210408I21Rik, Arb2a, Arrdc3, ENSMUSG00000089827, 9330111N05Rik, Gm4211, Adgrv1, Lysmd3, Polr3g, Mblac2, Cetn3, ENSMUSG00000097793, Ccnh,
Rasa1, Cox7c, Tmem167, Xrcc4, Rps23, Zcchc9, Msh3, Dhfr, Zfyve16, Serinc5, Mtx3, Cmya5, Homer1, Scamp1, Ap3b1, Gm9776, Tbca, Wdr41, F2rl1, F2r, Iqgap2, Poc5, Hmgcr, Enc1, Ankra2,
Utp15, Btf3, Gm9828, Fcho2, Tnpo1, Gm807, Ptcd2, Mrps27, Map1b, Gm26559, Gtf2h2, Rad17, ENSMUSG00000052293, ENSMUSG00000078941, Ccdc125, Kdg4, ENSMUSG00000085340, Cenph, Ccnb1, Slc30a5, Cd180, Mast4, Srek1, Erbin, Ppwd1,
Cenpk, ENSMUSG00000042590, Dimt1, Kif2a, 3830408C21Rik, Zswim6, Ercc8, Ndufaf2, Depdc1b, ENSMUSG00000090358, Mir1904, Gpbp1, Mier3, Gm15287, Map3k1, ENSMUSG00000085204, Ddx4, Plpp1, Mtrex, Dhx29, Ccno, Mir449c, Cdc20b, Snx18, Ndufs4,
Mocs2, Pelo, Gm10734, Isl1, Parp8, Nnt, ENSMUSG00000116207, Paip1, Tmem267, 3110070M22Rik, Hmgcs1, Nim1k, ENSMUSG00000114369, Zbtb35, Anxa2r2, ENSMUSG00000091563, Flnb, Pxk, Cep15, Gm49355, Atxn7, Thoc7, Psmd6, Lrrc3b, B230110C06Rik,
Oxsm, Ngly1, Rpl15, Nkiras1, Saysd1, Kcnk5, Ecd, Fam149b, Dnajc9, Mrps16, Ppp3cb, 1810062O18Rik, Usp54, ENSMUSG00000099966, Pofut4, Ndst2, Ap3m1, Dusp13b, ENSMUSG00000084940, Samd8, Dlg5, ENSMUSG00000114288, Zcchc24, Appl1, Hesx1,
Il17rd, Arhgef3, Tasor, Erc2, Cacna2d3, Selenok, Actr8, Dcp1a, Cacna1d, Tkt, Rft1, Sfmbt1, Stimate, Nek4, Glt8d1, Spcs1, Pbrm1, Gnl3, Nisch, Bap1, Phf7, Capn7, Sh3bp5, Eaf1, Mettl6,
Hacl1, Btd, Gm49387, Timm23, Parg, Ogdhl, Ercc6, Glud1, Shld2, Bmpr1a, Wapl, ENSMUSG00000115007, Cdhr1, Ghitm, Tspan14, Txndc16, Gpr137c, Ero1a, Psmc6, Styx, Gnpnat1, Gm15217, Gm48933, Cgrrf1, ENSMUSG00000061510,
Samd4, Gch1, Mapk1ip1l, ENSMUSG00000114977, Fbxo34, Atg14, Ap5m1, Exoc5, Naa30, Slc35f4, Ttc5, Parp2, Rpph1, Tep1, Gm26782, Klhl33, Osgep, Apex1, Pip4p1, Gm49342, Pnp, Gm49086, Hnrnpc, Chd8, Tox4,
Rab2b, Mettl3, Dad1, Abhd4, Mrpl52, ENSMUSG00000096030, Prmt5, Ajuba, Psmb5, Cdh24, Gm17606, Acin1, 1700123O20Rik, Homez, Ppp1r3e, Pabpn1, Slc22a17, Efs, Gm49130, Ngdn, Ap1g2, Psme1, Emc9, Rnf31, Psme2,
Ipo4, Tm9sf1, Gm49747, Mdp1, Gmpr2, Nedd8, Tinf2, Gm49067, Ripk3, Cbln3, Khnyn, Cpap, Mphosph8, Zmym5, 2410022M11Rik, Gm8971, Ift88, Eef1akmt1, 1700039M10Rik, Xpo4, Lats2, Gm49361, Sap18, Mir3077, Zdhhc20,
Micu2, ENSMUSG00000097303, Cab39l, Setdb2, Cdadc1, Shisa2, Nup58, Mtmr6, Spata13, Mipep, Mipepos, Tnfrsf19, Ebpl, Spryd7, ENSMUSG00000097997, ENSMUSG00000098626, Rnaseh2b, Fam124a, Wdfy2, Mir8098, Fdft1, Tdh, Mtmr9, Xkr6, Pinx1,
Prss52, 4930471C04Rik, Kif13b, Hmbox1, Ints9, Extl3, Fzd3, Zfp395, Elp3, Esco2, Ccdc25, Trim35, 1700001G11Rik, Dpysl2, Gm5464, Bnip3l, Ppp2r2a, Ebf2, ENSMUSG00000093744, Kctd9, Cdca2, Dock5, Nefl, Stc1, ENSMUSG00000114833,
R3hcc1, Chmp7, Egr3, Bin3, Ccar2, 9930012K11Rik, Ppp3cc, Piwil2, ENSMUSG00000077577, Reep4, Hr, Nudt18, Fhip2b, Dmtn, Xpo7, Mlnr-ps, Rb1, Itm2b, Med4, Esd, Zc3h13, Cog3, Slc25a30, Tpt1, Gm4285,
Gtf2f2, Gpalpp1, Nufip1, Ccdc122, Lacc1, Dnajc15, Rgcc, Naa16, Kbtbd6, Cnmd, Pcdh8, Pcdh17, Tdrd3, Pcdh9, Bora, Mzt1, Klf5, Gm41231, Lmo7, ENSMUSG00000053821, Fbxl3, Mycbp2, Slain1, ENSMUSG00000093192, Pou4f1,
Obi1, Rbm26, Ndfip2, Trim52, Gpc5, Dct, Tgds, Sox21, Sox21os1, Mir6391, Dzip1, Uggt2, Gm16835, Hs6st3, Rap2a, Ipo5, Stk24, Dock9, Zic2, 2610035F20Rik, Ggact, 4930594M22Rik, Tmtc4, Nalcn, ENSMUSG00000115490

Transcription factor: Rara (retinoic acid receptor, alpha)
